Organism: Xenopus tropicalis
Source: Alliance of Genome Resources disease annotations
Evidence codes: IEA electronic annotation

Associated genes (2):
- mgp (matrix Gla protein): implicated via orthology, IEA based on MGP (Hsa)
- sos1 (SOS Ras/Rac guanine nucleotide exchange factor 1): implicated via orthology, IEA based on SOS1 (Hsa)

Further genes annotated to more specific terms (33):
raf1 kras dnah5 hira jag1 cripto.2 mks1 ptpn11 flt4 popdc1 gata4 phc1 gata6 invs gja1 zfpm2 tbx1 dock1 tbx20 fgf8 tdgf1.3 gja5 mthfd1 mthfr ntf3
gata5 hey2 cited2 nrp1 braf nkx2-5 nf1 bmp10

Disease: pulmonary valve stenosis
The pathologic narrowing of the orifice of the PULMONARY VALVE. This lesion restricts blood outflow from the RIGHT VENTRICLE to the PULMONARY ARTERY. When the trileaflet valve is fused into an imperforate membrane, the blockage is complete.
Identifier: DOID:6420
Synonyms: Pulmonary Stenose; pulmonary stenoses; Pulmonary Stenosis; Pulmonary Valve Stenoses; Pulmonic Stenoses; pulmonic stenosis
Parent terms: is a pulmonary valve disease; is a Ventricular Outflow Obstruction
Child terms with annotated genes: Watson syndrome (1); Noonan syndrome with multiple lentigines (4); tetralogy of Fallot (29)
